Organism: Homo sapiens
Source: miEAA, NPInter mature

microRNAs (23):
- hsa-miR-216a-3p
- hsa-miR-34c-5p
- hsa-miR-15b-5p
- hsa-miR-139-3p
- hsa-miR-3139
- hsa-miR-497-3p
- hsa-miR-3681-3p
- hsa-miR-542-3p
- hsa-miR-195-3p
- hsa-miR-744-3p
- hsa-miR-503-3p
- hsa-miR-204-3p
- hsa-miR-489-3p
- hsa-miR-423-5p
- hsa-miR-6835-3p
- hsa-miR-346
- hsa-miR-129-5p
- hsa-miR-211-3p
- hsa-miR-3184-3p
- hsa-miR-16-1-3p
- hsa-miR-1224-3p
- hsa-miR-424-5p
- hsa-miR-135b-5p

microRNA set: LINC00242
